KETOPROFEN
Homo sapiens, DGIdb

Targets (5):
- PTGS2 (prostaglandin-endoperoxide synthase 2): inhibitor; ChEMBL, GuideToPharmacology, TEND, TTD, TdgClinicalTrial
- SLC5A8 (solute carrier family 5 member 8): inhibitor; GuideToPharmacology
- CYP2D6 (cytochrome P450 family 2 subfamily D member 6 (gene/pseudogene)): PharmGKB
- PMP22 (peripheral myelin protein 22): DTC
- PTGS1 (prostaglandin-endoperoxide synthase 1): inhibitor; ChEMBL, GuideToPharmacology, TEND, TdgClinicalTrial
